TG(22:1(13Z)/20:1(11Z)/22:2(13Z,16Z))
Homo sapiens, Harmonizome dataset HMDB Metabolites of Enzymes

Link: http://www.hmdb.ca/metabolites/HMDB51602
Set type: metabolite
Association: protein-metabolite associations by manual literature curation
Measurement: association by literature curation

Genes (34):
APOA1, APOA4, APOA5, APOB, APOC3, APOE, CD36, CEL, CES1, CETP, CPT1A, CPT1B, CPT2, DGAT1, DGAT2, LIPA, LIPC, LIPE, LIPF, LIPG, LPL, MGLL, MOGAT1, MOGAT2, MOGAT3,
MTTP, P4HB, PLB1, PNLIP, PNLIPRP1, PNLIPRP2, PNPLA3, PNPLA4, SLC27A1
